Organism: Homo sapiens
Source: miEAA, NPInter mature

microRNAs (39):
hsa-miR-548d-3p, hsa-miR-1913, hsa-miR-4267, hsa-miR-1250-5p, hsa-miR-483-3p, hsa-miR-544b, hsa-miR-3179, hsa-miR-873-5p, hsa-miR-1909-3p, hsa-miR-1207-3p, hsa-miR-1226-3p, hsa-miR-769-3p, hsa-miR-1266-5p, hsa-miR-139-3p, hsa-miR-492, hsa-miR-1180-3p, hsa-miR-3142, hsa-miR-3153, hsa-miR-143-3p, hsa-miR-3202, hsa-miR-885-3p, hsa-miR-324-3p, hsa-miR-942-5p, hsa-miR-2278, hsa-miR-30c-2-3p,
hsa-miR-485-3p, hsa-miR-572, hsa-miR-4268, hsa-miR-149-3p, hsa-miR-568, hsa-miR-3183, hsa-miR-183-3p, hsa-miR-486-3p, hsa-miR-4311, hsa-miR-30c-1-3p, hsa-miR-4287, hsa-miR-181c-3p, hsa-miR-339-3p, hsa-miR-3120-3p

microRNA set: STIP1
